Organism: Homo sapiens
Source: Harmonizome
Statements describing functions of genes distilled from biomedical publications

factors2: IGF2, SLC12A4
ibp: DEF6, IGFBP4, IRF4, TSPO
earlyageofdiagnosis: POLD1, POLE
butyl: AHR, CYP1B1
handle: BAG6, NEIL1, PPIA, REN
gpr40phospholipase: PPARD, PTEN
imidazo: MYC, NFKB1
proteinderived: APH1A, APP, LIPT1, PRNP, WT1
repairrelated: ALPK2, BTG2
flemming: ARF6, KIF23
ofd: CPLANE1, OFD1
tip60ser86: GSK3A, GSK3B, KAT5, ULK1
pathwaysreview: IL31RA, MASP1, TGFB1, TLR9
ibeta: GTF2I, IRAG1, PRKG1, SET
arterialvenous: CXCL12, PGF
infectionreview: IL17A, PPIA, TRIM5
factor1dependent: ARF1, CTLA4, GPLD1, HIF1A, VEGFA
dysregulations: HDAC1, HDAC2, SEMA4D
gpr56: ADGRG1, MT1G, RASSF1, TGM2, VEGFA
macrophagerestricted: ITGAM, ITGB2
cellsplatelets: ITGB1, SELP
d3a3: ITGA5, ITGB1
fibrosisusual: BDNF, CCL21, CFLAR, NTF3, SOD3
ivchain: COL4A3, COL4A5
ivs65ga: MYBPC3, SLC25A13
lesionssquamous: RARB, RASSF1, SCGB3A1, TWIST1
tumorcells: FOXA2, ONECUT1
congestion: CSN2, PDGFC
vesicledynactin: DCTN1, TRAPPC9
ivc: JAK2, PLA2G4C

Collection: GeneRIF Biological Term Annotations
